abnormality of reticulocytes
Homo sapiens, Harmonizome dataset HPO Gene-Disease Associations

A reticulocyte abnormality. (Human Phenotype Ontology, HP_0004312)

Link: http://compbio.charite.de/hpoweb/showterm?id=HP:0004312
Set type: phenotype
Association: gene-phenotype associations by mapping disease genes to disease phenotypes
Measurement: association by data aggregation

Genes (28):
- ABCG5 (ATP binding cassette subfamily G member 5)
- ABCG8 (ATP binding cassette subfamily G member 8)
- ADAMTS13 (ADAM metallopeptidase with thrombospondin type 1 motif 13)
- ANK1 (ankyrin 1)
- CDAN1 (codanin 1)
- CDIN1 (CDAN1 interacting nuclease 1)
- CLCN7 (Cl-/H+ antiporter 7)
- FANCA (FA complementation group A)
- FANCC (FA complementation group C)
- FANCD2 (FA complementation group D2)
- FANCE (FA complementation group E)
- G6PD (glucose-6-phosphate dehydrogenase)
- GATA1 (GATA binding protein 1)
- HBG2 (hemoglobin subunit gamma 2)
- HK1 (hexokinase 1)
- KLF1 (KLF transcription factor 1)
- PFKM (phosphofructokinase, muscle)
- PGK1 (phosphoglycerate kinase 1)
- PIEZO1 (piezo type mechanosensitive ion channel component 1 (Er blood group))
- PKLR (pyruvate kinase L/R)
- RPL15 (ribosomal protein L15)
- RPS17 (ribosomal protein S17)
- RPS19 (ribosomal protein S19)
- RPS24 (ribosomal protein S24)
- SEC23B (SEC23 homolog B, COPII component)
- SLC2A1 (solute carrier family 2 member 1)
- SLC4A1 (solute carrier family 4 member 1 (Diego blood group))
- TCN2 (transcobalamin 2)
